Humerofemoral Hypoplasia with Radiotibial Ray Deficiency
Homo sapiens, Rat Genome Database disease ontology annotations

A severe dysostosis characterized by reduction of all 4 limbs as well as hypoplasia of the upper limb girdle and pelvis.

Identifier: DOID:9002753
Synonyms: HFHRTRD; HHRRD
Parent terms: is a dysostosis
Evidence codes: IAGP association of genotype and phenotype

Genes annotated directly (1):
- RSPO2 (R-spondin 2): IAGP from ClinVar; IAGP from OMIM; IAGP from ClinVar PMID:25741868; 1 more
